# GCCUUCC

Organism: Homo sapiens
Source: miEAA, miRBase Seed family mature

microRNAs (2):
- hsa-miR-4297
- hsa-miR-5581-5p
